# regulation of cellular extravasation

Organism: Homo sapiens
Source: Harmonizome dataset GO Biological Process Annotations 2025
Set type: biological process
Association: gene-biological process associations from curated gene annotations
Measurement: association by literature curation

Any process that modulates the frequency, rate, or extent of cellular extravasation. (Gene Ontology, GO_0002691)

Genes (8):
- ADAM8 (ADAM metallopeptidase domain 8)
- FUT7 (fucosyltransferase 7)
- FUT9 (fucosyltransferase 9)
- ICAM1 (intercellular adhesion molecule 1)
- LYVE1 (lymphatic vessel endothelial hyaluronan receptor 1)
- PGAP1 (post-GPI attachment to proteins inositol deacylase 1)
- PLVAP (plasmalemma vesicle associated protein)
- THY1 (Thy-1 cell surface antigen)

Link: http://amigo.geneontology.org/amigo/term/GO:0002691
